Prdm1 (PR domain containing 1, with ZNF domain) (part 2 of 3)
Mus musculus, UniBind robust binding sites

Method: ChIP-seq peaks with a well-placed motif match, within 1000 bases of a transcription start site; from most of the collection's experiments

Genes with a site, most supported first, continued:
Gm11976, Gm11981, Zpbp, Gm11998, Fignl1, Plek, 8430419K02Rik, Actr2, Slc1a4, Gm12034, Dema1, Pus10, Pex13, ENSMUSG00000085167, Bcl11a, Nprl3, Ubtd2, Dock2, Clint1, Timd2, Irgm1, Zfp62, Mgat1, Flt4, ENSMUSG00000092894,
Cby3, Hnrnph1, Gm24582, Irgm2, 4930438A08Rik, Sh3bp5l, Zfp672, Grap, Ntn1, Atp1b2, Chrnb1, Plscr3, Rpain, Nup88, Txndc17, 4933427D14Rik, Gm57849, Mir132, Mir212, ENSMUSG00000106179, Crk, Nsrp1, Mir423, Tlcd1, Mir7653,
ENSMUSG00000085941, Ksr1, Nf1, Evi2b, Suz12, Slfn8, ENSMUSG00000064856, Ap2b1, Taf15, Ppm1d, Bcas3, Med13, Rad51c, Tex14, ENSMUSG00000098641, ENSMUSG00000104896, Mks1, ENSMUSG00000018378, Scpep1, Trim25, Gm22534, Tob1, Rsad1, Mrpl27, Eme1,
Spop, Phb1, Mir3063, Igf2bp1, Gm29202, Scrn2, Pip4k2b, Mir8102, Rara, Krt15, Hspb9, Stat3, Atp6v0a1, Psme3, Rpl27, ENSMUSG00000065944, 4930417O22Rik, Slc25a39, Tlk2, ENSMUSG00000099681, Limd2, ENSMUSG00000075480, Ftsj3, Psmc5, Pecam1,
Milr1, Polg2, Abca6, Myo15b, H3f3b, Unc13d, Snhg16, Snord1c, Pgs1, Dnah17, Cyth1, Usp36, Cant1, Slc38a10, ENSMUSG00000085636, Mrpl12, Aspscr1, Laptm4a, Greb1, Nol10, ENSMUSG00000114024, Odc1, Gm22748, ENSMUSG00000057160, Klf11,
Mboat2, 2900060N12Rik, Cbll1, ENSMUSG00000113792, ENSMUSG00000091007, Agmo, Gm7476, Snx6, Ralgapa1, ENSMUSG00000046747, ENSMUSG00000092949, Brms1l, Arf6, ENSMUSG00000052673, Sos2, Zbtb1, Zbtb25, Tmem229b, Rdh12, Fam161b, Coq6, Rnf113a2, Vrtn, Batf, Gpatch2l,
Flrt2, Spata7, 3300002A11Rik, Gm47196, Efcab11, Tdp1, Gm36756, Lgmn, Ifi27l2a, Dicer1, Bdkrb1, Ccnk, Setd3, ENSMUSG00000094952, ENSMUSG00000095147, Tnfaip2, Atp5mj, Cdca4, Pacs2, Gm37944, Gm30948, Vipr2, Calml3, Actn2, Lgals8,
Gm48356, H2ac10, ENSMUSG00000105109, H1f1, Cmah, ENSMUSG00000084788, 4930519D14Rik, Gm11376, Gm47730, Gm47754, Gm40915, Gm49350, Nol7, Gm34084, Fgd3, Higd2a, Nop16, Nsd1, Prr7, Caml, Idnk, Gm48295, Qng1, Hnrnpk, Rmi1,
ENSMUSG00000114234, Gm47246, Gm47418, Gm28557, Zfp748, 9430065F17Rik, Adcy2, ENSMUSG00000113121, Gm47706, Gm48302, Gm48471, Mir9-2, Tmem161b, A230107N01Rik, ENSMUSG00000089940, Vcan, Rps23, A630019I02Rik, Tent2, Lhfpl2, Iqgap2, Gfm2, Nsa2, Cdk7, Ccno,
Tcstv4, ENSMUSG00000114586, Ngly1, Oxsm, Ube2e1, Mrps16, Lrmda, Gm32307, Prkcd, Uqcc5, Ercc6, Gm49081, Gm49180, Ddhd1, Mir5131, Ktn1, Tmem260, Gm48936, Pip4p1, Vmn2r-ps111, Slc39a2, Supt16, ENSMUSG00000097533, Trav17, Traj16,
Traj15, Traj7, Slc7a7, Irf9, Tinf2, Gm49067, ENSMUSG00000094250, Gm26969, Neil2, Hmbox1, Ints9, Chrna2, Ppp2r2a, Npm2, Gm49293, Lpar6, Ccdc122, Lacc1, ENSMUSG00000100172, ENSMUSG00000115821, ENSMUSG00000115512, Obi1, Gpc5, Gm49768, Gpr18,
Selenop, ENSMUSG00000114998, Brix1, Rad1, Trio, Ropn1l, Gm49208, Slc25a32, Dcaf13, Abra, Samd12, Gm15943, Rnf139, Gm49356, Ndufb9, Tatdn1, ENSMUSG00000116498, Tg, St3gal1, Slc33a2, Lrrc24, C030006K11Rik, Apol11a, Ift27, ENSMUSG00000097085,
Triobp, H1f0, Gm49544, Enthd1, Adsl, L3mbtl2, Cyb5r3, Gm49463, 5031439G07Rik, Celsr1, Chkb, ENSMUSG00000079242, Gm44502, Redic1, Rpap3, Prkag1, C1ql4, Gm16537, ENSMUSG00000090500, Mir6961, Naa60, Gm20695, Eef2kmt, Tnp2, Mrtfb,
Gm6440, Snap29, Pi4ka, AA914427, Slc25a1, Iglj1, B3gnt5, Yeats2, Ece2, Magef1, Senp2, Igf2bp2, Dnajb11, Tbccd1, Gm536, Nrros, Fyttd1, Rubcn, Umps, Gm15829, Cd86, Fbxo40, Cd80, B4galt4, Gm49734,
Gm49735, Usf3, Atg3, Slc35a5, Nfkbiz, Zbtb11, Arl6, 4930547E14Rik, Chmp2b, Rbm11, Gm45029, D16Ertd472e, Gabpa, Atp5pf, Mis18a, Synj1, Ifnar2, ENSMUSG00000116782, ENSMUSG00000116747, Gm48978, Hlcs, ENSMUSG00000089814, Dyrk1a, Get1, Mx1,
B230307C23Rik, ENSMUSG00000097874, Arid1b, C030013G03Rik, Igf2r, ENSMUSG00000089525, ENSMUSG00000085705, Dll1, Fam120b, Gm7177, Zfp229, Zfp946, Zfp13, 9530082P21Rik, Kctd5, Pdpk1, Tbl3, Mrps34, Nme3, Eme2, ENSMUSG00000118107, Gm50275, Smim29, ENSMUSG00000116884, Ilrun,
Snrpc, Slc26a8, ENSMUSG00000087693, Stk38, ENSMUSG00000117050, Tmem217, Wdr4, Gm50103, Wiz, Zfp952, Btnl2, Pbx2, Vars1, Ddah2, Aif1, Ltb, Mir6973a, H2-Q2, Atat1, H2-T24, H2-T23, ENSMUSG00000092612, Gm29402, Ppp1r11, H2-M3,
Gm49846, Clic5, Vegfa, Mrps18a, Ttbk1, Srf, Cnpy3, ENSMUSG00000062472, Gm20098, Sgo1, Yju2, Gm16712, Crb3, Tnfsf14, Vav1, Gm49941, Zbtb14, ENSMUSG00000073374, Tgif1, Myl12b, Myl12a, Gm49909, Lpin2, Togaram2, E330032C10Rik,
Galnt14, Gm31818, Ltbp1, Rasgrp3, Fam98a, Cebpz, Ndufaf7, Hnrnpll, Gm24492, Rhoq, Pigf, Cript, ENSMUSG00000117414, Mkx, ENSMUSG00000117356, Zfp521, E430002N23Rik, Ccdc178, Gypc, Mir6361, Etf1, Ctnna1, Mzb1, Cd14, Pcdhgb7,
Dcp2, Sema6a, Gm18087, C330018D20Rik, Cd74, Apcdd1, Gm50128, Gm50354, Gm50353, Malt1, Gnal, Ptpn2, Rpl17, Snord58b, Ark2n, ENSMUSG00000056682, Adnp2, Kmt5b, Cdk2ap2, Aip, Ptprcap, Carns1, Kdm2a, Pcx, Peli3,
Pacs1, Sf3b2, Gm50203, Tsga10ip, Efemp2, Cfl1, Rela, ENSMUSG00000043488, Neat1, ENSMUSG00000098986, Frmd8, Cdca5, Zfpl1, Ehd1, Gm14963, Lgals12, Hnrnpul2, Ttc9c, Incenp, ENSMUSG00000118100, Gm50324, Gm50343, Gm50345, Ddb1, Tkfc,
Slc15a3, ENSMUSG00000118027, AW112010, Ms4a1, Or9q2, Trpm3, ENSMUSG00000096796, Pabir1, Pdcd1lg2, Brd10, Gm50373, Il33, Cstf2t, Atad1, Mir3970, Ifit3, Ifit3b, Gm47735, A330032B11Rik, ENSMUSG00000092994, Noc3l, Hps1, Got1, Hif1an, Nt5c2,
Taf5, Add3, 4833407H14Rik, Dusp5, Gm50394, Acsl5, Zdhhc6, Vti1a, Gm32492, Nanos1, Pter, C1ql3, Plxdc2, Etl4, Apbb1ip, Ehmt1, Noxa1, Tprn, Brd3, Med27, ENSMUSG00000089597, Dync2i2, Zdhhc12, Lrrc8a, ENSMUSG00000100747,
Eeig1, Sh2d3c, ENSMUSG00000085397, Hspa5, Hc, Rab14, Gsn, Gm27197, ENSMUSG00000085201, Zeb2, Zeb2os, ENSMUSG00000098566, Neb, Tanc1, Ly75, Rbms1, Tank, Tbr1, 6430710C18Rik, Ola1, Gm28640, ENSMUSG00000086813, Prkra, Gm14469, Calcrl,
Or5m3b, Mtch2, Kbtbd4, Ndufs3, Slc39a13, Acp2, ENSMUSG00000086206, Arhgap1, Zfp408, Harbi1, Atg13, Ambra1, ENSMUSG00000075036, Creb3l1, Alkbh3, Lmo2, Prrg4, Rasgrp1, Chac1, Mapkbp1, Mfap1b, Ctdspl2, Mageb3, Sord, Dtwd1,
Fam227b, Sppl2a, Ncaph, Snrnp200, 1810024B03Rik, Kcnip3, Morrbid, Zc3h6, Gm10762, Stk35, Ubox5, Fastkd5, Rnf24, Slc24a3, Xrn2, Zfp937, Nanp, Tm9sf4, Commd7, Nfs1, Romo1, Rbm39, Cnbd2, Scand1, Dlgap4,
4930405A21Rik, Tgif2, 5730471H19Rik, Src, Lpin3, Gm16751, Tox2, Oser1, ENSMUSG00000099632, Acot8, Zswim3, Pcif1, Trp53rkb, Adnp, Atp5f1e, Sycp2, Gid8, Eef1a2, Dnajc5, Lrrcc1, ENSMUSG00000082766, BC002189, Prkci, Dnajc19, Gm42692,
Sox2ot, Gm42693, Bltp1, Afg2a, Nudt6, Gm42751, Pabpc4l, Pcdh18, Lhfpl6, Gm42901, Nhlrc3, Proser1, ENSMUSG00000104831, Wwtr1, Selenot, ENSMUSG00000105226, Igsf10, Gm38186, Rsrc1, Rarres1, Serpini1, Gm24150, Ctso, Kirrel1, Fcrl5,
ENSMUSG00000092876, Mir9-1, Bglap3, Pmf1, Slc50a1, Adam15, Pygo2, Atp8b2, Gm23723, Gm43712, Jtb, Crtc2, Psmb4, Adamtsl4, Gm43436, Sf3b4, ENSMUSG00000097204, ENSMUSG00000085121, Gm43121, Nras, Gm29572, Ddx20, Dram2, Cept1, Cd53,
Kcna2, ENSMUSG00000106426, Tmem167b, Prpf38b, Vav3, Mir669n, Frrs1, Gm42928, Gm42929, Slc44a3, A530020G20Rik, Abcd3, Arhgap29, Gm43011, Mir367, Mir302d, Mir302c, Mir302a, Mir302b, Aimp1, Tbck, Ints12, Tet2, Gm30484, Ube2d3,
Slc39a8, Bank1, Gbp7, Gm24728, Ccn1, ENSMUSG00000097183, Rpf1, Fubp1, Zranb2, ENSMUSG00000105834, Bpnt2, Tox, Esrp1, Tmem67, Pip4p2, Fbxl4, Epha7, Mdn1, ENSMUSG00000081592, Lyrm2, Rngtt, Gm11934, Cfap206, Aco1, Rigi,
Smu1, Gm22888, Rpp25l, Tln1, Creb3, Glipr2, Clta, 5730488B01Rik, Exosc3, Gm829, Col15a1, Tex10, Rnf20, ENSMUSG00000087614, Ptgr1, ENSMUSG00000073843, Gm24234, Tnfsf15, Tlr4, Mpdz, Plin2, Ifna1, Cdkn2b, Junos, Fggy,
Cyp2j9, Acot11, Tmem59, Tceanc2, Coa7, Mir761, 9630013D21Rik, Cdkn2c, Foxd2, Foxd2os, Gpbp1l1, Rps8, Gm26330, Snord55, Eri3, Elovl1, Gm12862, Hivep3, Ppie, Hpcal4, Gnl2, Dnali1, Snip1, CK137956, Zscan20,
Tlr12, Rbbp4, Zbtb8os, Gm12981, Stx12, Gm13033, Gpatch3, Cep85, Gm13131, Clic4, Srrm1, Cnr2, Lypla2, Pithd1, ENSMUSG00000059291, Zfp46, Ubr4, Atp13a2, Zbtb17, Tnfrsf1b, Mad2l2, Gm13200, Pgd, Lzic, Nmnat1,
Spsb1, H6pd, Rere, Camta1, Ube2j2, Gatad1, Gm42684, Slc4a2, 1700096K18Rik, Actr3b, Dpp6, Gm26608, Gm43610, Hadha, Hadhb, Ost4, Khk, Abhd1, Gm9924, Zfp513, Zfp512, ENSMUSG00000106950, Rbks, Babam2, Uvssa,
Slbp, ENSMUSG00000106834, Fam193a, Slc75a1, Nop14, Grk4, Acox3, Zbtb49, Lyar, Bod1l, Tapt1, Gm42984, Qdpr, Anapc4, Smim20, Pcdh7, 4932441J04Rik, Tlr6, ENSMUSG00000089337, Gm42648, Gm42571, Sgcb, Gm43799, Stap1, Areg,
Rchy1, Thap6, Cdkl2, Uso1, Nup54, Cnot6l, Gm33370, Gm33100, Gm17092, Abraxas1, Gm43514, Gm43302, Gbp6, Gm26692, ENSMUSG00000105421, Gm43592, Cplx1, Dgkq, Crlf2, Fbrsl1, Oasl1, Gm13822, Pxn, Prkab1, Gm5563,
Atxn2, LOC118568726, Fam216a, Gpn3, Anapc7, Vps33a, Ddx55, Mrps17, Gtf2ird2, Rfc2, Fis1, Vgf, Ephb4, Spacdr, Mepce, Zfp113, Ap4m1, Mcm7, Trappc14, 6330418K02Rik, Ints1, Psmg3, Gm26938, Snx8, Eif3b,
Fam220a, Smim10l3, Rnf6, Gm27033, Kl, Rfc3, ENSMUSG00000106734, Gmfg-ps, C1galt1, Gm43962, Wnt16, Zfp800, Gm17172, Tnpo3, Lncpint, Chchd3, Slc35b4, Akr1b10, Agk, Ssbp1, Prss1l, Cul1, ENSMUSG00000052241, Gimap7, Gm28053,
ENSMUSG00000044867, Igf2bp3, Ccdc126, Tax1bp1, Nod1, Herc6, Tigd2, Gm42889, Igkv14-126, Igkv11-125, Igkv11-114, Igkv14-111, Igkv10-96, Igkv10-95, Igkv8-21, Chmp3, ENSMUSG00000107406, Kdm3a, Capg, M1ap, ENSMUSG00000108780, Nagk, Egr4, Tia1, Nfu1,
Gm1965, Plxna1, Gm14573, Xpc, Lsm3, Ccdc174, Gm44712, A730049H05Rik, Tmf1, Mitf, Pdzrn3, Gm26982, Vgll4, Timp4, Mbd4, Ift122, ENSMUSG00000092625, Rasgef1a, Cecr2, Atp6v1e1, Clec4e, Lpcat3, Gm15884, Mir7045, Gm38404,
Gm15987, ENSMUSG00000098359, BC064078, Clec2f, Gm44182, Magohb, H2aj, Aebp2, Gm44013, Irag2, Mrps35, Gm7571, Zfp446, Selenow, Pnma8b, Clptm1, Apoc1, Irgq, Gm53033, Lypd3, ENSMUSG00000097215, Rps19, Pafah1b3, Megf8, Gm45226,
Gm20479, Prx, Zfp974, Zfp780b, Eid2b, Fbxo17, Mrps12, Sars2, Ggn, Zfp383, Zfp568, Zfp382, Nfkbid, Arhgap33, ENSMUSG00000100029, Uri1, Zfp619, Gm6871, Zfp976, Etfb, Etfbl, Ptov1, Rras, Tead2, Cd37,
Slc6a16, Slc6a21, Plekha4, Ppp1r15a, Gtf2h1, Hps5, E2f8, Gm2788, Tubgcp5, Gm38393, Snrpn, Snurf, Mtmr10, Gm45212, Apba2, Gm26827, Asb7, Lins1, Gm44835, ENSMUSG00000087896, Ap3s2, ENSMUSG00000097699, Gm21057, Iqgap1, Rps17,
Tlnrd1, Ctsc, Eed, E230029C05Rik, Myo7a, Lrrc32, Emsy, Gm44545, Atg16l2, Rrm1, Gm45399, ENSMUSG00000052749, Arfip2, ENSMUSG00000089847, Gm45799, Mical2, A730082K24Rik, Sox6, 1110004F10Rik, ENSMUSG00000087621, Smg1, 4930583K01Rik, Gm44550, Acsm5, Rexo5,
Eri2, Mosmo, ENSMUSG00000097343, Polr3e, Gm27991, Ubfd1, Ears2, Dctn5, Palb2, Spns1, Nupr1, Bola2, Slx1b, Taok2, Dctpp1, Fbrs, 2310057M21Rik, ENSMUSG00000093032, Adam12, Pwwp2b, Urah, Pgghg, Cars1, ENSMUSG00000086828, Tnfrsf23,
Gm31135, Grtp1, ENSMUSG00000099338, Agpat5, Xkr5, Defb1, Defb11, Gm36879, Gins4, ENSMUSG00000110110, Rnf122, Tti2, Snord13, Wrn, Gm45469, Cldn23, 5430403N17Rik, Gm38414, Gm35520, Mtmr7, Cenpu, Gm45651, Tma16, Atp6v1b2, Slc18a1,
Zfp930, Klhl26, Myo9b, Haus8, Bst2, Tmem221, Niban3, Tpm4, Ap1m1, Lsm6, Il15, Gm45778, Asf1b, Gm10644, Il27ra, Nfix, Rps13-ps1, Nod2, Slc38a7, Phaf1, Hsf4, Fhod1, Plekhg4, Pard6a, Acd,
Tsnaxip1, Ranbp10, Dpep2, Smpd3, Has3, Vac14, Cfdp1, Mon1b, Gm20694, Plcg2, Mphosph6, ENSMUSG00000074065, ENSMUSG00000110631, Cdt1, Cbfa2t3, Gm4316, Cdk10, Gm38092, Abcb10, Fsaf1, Gnpat, Gm26759, ENSMUSG00000110498, Gm31718, Itgb1,
Cwf19l2, Casp4, Cwc15, Kdm4d, Med17, Zfp558, Zfp560, ENSMUSG00000110910, Zfp426, Pin1, Dnmt1, Qtrt1, Gm16853, Septin7, Nfrkb, Fli1, Srpra, Foxred1, Ccdc15, Vsig2, Mir100hg, ENSMUSG00000111462, 4930546K05Rik, Vps11, Gm47204,
Cxcr5, Tmem25, Nxpe1-ps, Pih1d2, Nkapd1, Isl2, Hmg20a, Gm47175, Gm26868, Ulk3, Adpgk, Parp6, Anp32a, Gm2553, Megf11, Hacd3, Zfp609, Trip4, Pclaf, Nedd4, Gm44503, Dnaaf4, Gm27233, Gm16551, Gm20649,
Tmod3, Gm47789, Dppa5a, Cox7a2, Phip, Lca5, Gm2109, Tent5a, Plscr1, Plscr4, Chst2, Gm37805, ENSMUSG00000098939, Topbp1, Dnajc13, Gm37563, Atp2c1, ENSMUSG00000102144, Rnf123, Slc25a20, Slc26a6, Ccdc51, Tma7, Cdc25a, Cripto,
Ccrl2, 4930545L08Rik, Gm47950, Cnot10, Tgfbr2, Acaa1a, Slc25a38, Rpsa, Nktr, Snrk, Gm47122, ENSMUSG00000093598, Tcaim, Ppp2r3d, Wdr45, Gm45208, Fundc1, Cdk16, Zfp300, Klhl13, Ube2a, Cul4b, Rap2c, ENSMUSG00000086173, Phf6,
Mospd1, Zfp449, Mtm1, Zfp275, Ccnq-ps1, Fam50a, Med12, Nono, Ftx, Mir672, Pbdc1, Atp7a, Pgk1, P2ry10b, Tasl2, Armcx1, Armcx3, Slc25a53, Tbc1d8b, Chrdl1, Pak3, Apex2, Mageh1, 9530051G07Rik, Gm4997,
Gemin8, Mid1, G530011O06Rik, Lypla1, Gm37988, Gm37277, Gm37791, Snhg6, Arfgef1, ENSMUSG00000069620, Gm5523, Rdh10, Gm7094, ENSMUSG00000099343, Gm9443, Gm37880, Dst, Kansl3, Cnnm4, Ankrd39, Gm33533, Tmem131, Lipt1, Aff3, Tbc1d8,
ENSMUSG00000094497, ENSMUSG00000090243, Tpp2, Slc40a1, Gm17767, Osgepl1, Hspd1, Hspe1, Satb2, Sgo2a, Aox2, Ppil3, Nif3l1, Gm20257, Casp8, ENSMUSG00000089093, Gm26287, Gm37977, ENSMUSG00000101188, Eef1b2, Ndufs1, 1700039I01Rik, Rpe, Ikzf2, Fn1,
Apol7d, ENSMUSG00000094655, ENSMUSG00000094050, ENSMUSG00000093843, Rpl37a, Tns1, Rufy4, Aamp, Pnkd, Cnot9, Usp37, Zfp142, Bcs1l, ENSMUSG00000093155, Rnf25, Stk36, Glb1l, Stk16, Tuba4a, Dnajb2, Dnpep, Rnf228, Ap1s3, ENSMUSG00000104497, Serpine2,
Rhbdd1, Mff, ENSMUSG00000097564, Gm7609, Gm52950, Cab39, Prss56, Snorc, Ugt1a7c, Ugt1a6b, Ugt1a6a, 1700067G17Rik, Agap1, Ackr3, Ube2f, Sned1, Fam174a, B230216N24Rik, Serpinb5, Nifk, Gm26080, Rnu4atac, ENSMUSG00000107722, Inhbb, Epb41l5,
Cfap221, Sctr, Gm29345, Ccdc93, Htr5b, Lct, Dars1, Cxcr4, ENSMUSG00000100257, Gm28856, ENSMUSG00000101729, Gm37954, Ctse, Nucks1, Lemd1, Blacat1, Etnk2, Ppp1r12b, Pkp1, Ascl5, Kif21b, Gm15850, Inava, Zfp281, Platr23,
Gm37124, Rgs2, ENSMUSG00000077516, Pla2g4a, Ivns1abp, ENSMUSG00000100954, Edem3, 2810414N06Rik, Colgalt2, Gm15479, Gm38009, Gm25336, 4930452N14Rik, 4930532M18Rik, Mr1, Qsox1, Cep350, ENSMUSG00000102833, Fam20b, 4930523C07Rik, ENSMUSG00000104111, Cenpl, Dars2, Gm29500, Mettl18,
Firrm, Slc19a2, Nme7, Blzf1, ENSMUSG00000103242, ENSMUSG00000102363, Gm37856, Tada1, ENSMUSG00000103400, Fam78b, Tmco1, Ndufs2, Ppox, Dedd, F11r, ENSMUSG00000094668, Gm7804, Slamf9, Ifi206, Ifi204, Mndal, Ifi211, Ifi203, Kmo, Adss2,
Hnrnpu, Coq8a, ENSMUSG00000085563, Nvl, Cnih4, Dnah14, Gm37516, Susd4, ENSMUSG00000103451, Iars2, Gm37785, Spata17, Gpatch2, Gm55759, Gm37422, Gm37168, ENSMUSG00000097416, A730013G03Rik, Sertad4, Gm15867, A130010J15Rik, Hsd11b1, Mir205, Gm37366, Plekhg1,
Gm30570, Fbxo5, Cnksr3, Ulbp1, Lats1, Katna1, Ust, Samd5, Rab32, Shprh, Fbxo30, ENSMUSG00000097007, Tnfaip3, Gm33056, Slc35d3, Pde7b, ENSMUSG00000111227, Gm26577, Sgk1, Raet1e, H60b, ENSMUSG00000097352, Eya4, Stx7, Moxd1,
Med23, Themis, Rspo3, Gm48335, Hey2, Gm48034, Hs3st5, Fyn, Mfsd4b3-ps, ENSMUSG00000065870, Snord3a, Zbtb24, Bend3, F930017D23Rik, Gm35154, Ascc3, Gm49339, Lilrb4b, Fam162b, Cep85l, Serinc1, Pkib, Gcc2, Edar, Sh3rf3,
ENSMUSG00000055958, Micu1, Eif4ebp2, Lrrc20, D830039M14Rik, Hk1, Vps26a, Srgn, Stox1, ENSMUSG00000088674, Gm26789, Gm32255, Arid5b, Cdk1, Ube2d1, Adora2a, Mmp11, Chchd10, Prmt2, Pofut2, Gm10941, Adarb1, Ube2g2, Krtap10-30, Krtap10-25,
Aire, Gatd3a, Gzmm, Sbno2, Rps15, Mbd3, ENSMUSG00000104429, Btbd2, Ap3d1, Sf3a2, Plekhj1, Gadd45b, Pias4, ENSMUSG00000085779, Cactin, Nfic, Celf5, Zfp938, Txnrd1, Gm38560, Gm4799, ENSMUSG00000112084, Ckap4, Gm19989, Hsp90b1,
Ttc41, ENSMUSG00000092686, Bltp3b, Gm47591, ENSMUSG00000110794, Cdk17, Amdhd1, Ccdc38, Snrpf, 4933408J17Rik, Ntn4, 2310039L15Rik, Gm48507, Mir3059, Lrriq1, Gm36283, Gm48851, Krr1, Rab21, ENSMUSG00000112301, Lgr5, Cct2, Cpsf6, ENSMUSG00000112081, Rap1b,
Ifng, Gm49751, Dyrk2, Tmbim4, Hmga2, Wif1, Tbc1d30, Gns, ENSMUSG00000112539, Tbk1, D930020B18Rik, Mirlet7i, Gm4129, A730063M14Rik, Rdh1, Rdh16f1, Rbms2, Stat2, Cnpy2, Ankrd52, ENSMUSG00000088393, Nabp2, Smarcc2, Mir8105, Ikzf4,
Gm26876, Bloc1s1, Eif4enif1, Morc2a, Tug1, Sf3a1, Ccdc157, Nf2, Xbp1, Polm, H2az2, Snora9, Snhg15, Igfbp1, Cnrip1, C1d, Usp34, Papolg, ENSMUSG00000084769, Gm12066, Fancl, Pnpt1, Rtn4, Acyp2, ENSMUSG00000087474,
Sh3pxd2b, Stk10, Npm1, ENSMUSG00000073052, Insyn2b, Ccng1, Pwwp2a, Ublcp1, ENSMUSG00000082750, Adam19, Rack1, Gm25296, Gm5431, Or2v1, Ifi47, Col23a1, Sec24a, Vdac1, Aff4, Uqcrq, Mir7671, Irf1, Ccdc69, Galnt10, Lypd8l,
Trim17, H2ac25, H2bc26, ENSMUSG00000106175, Trim11, 2310058D17Rik, 2310033P09Rik, ENSMUSG00000072898, Mprip, Rasd1, 4930412M03Rik, Llgl1, Tmem11, Natd1, Map2k3, Map2k3os, Aldh3a2, Specc1, Trpv2, Pmp22, Zkscan6, Stx8, Cfap52, Snord118, 9130213A22Rik,
Kcnab3, Cyb5d1, Naa38, Sox15, Mpdu1, Mir1934, Zbtb4, Nlgn2, Tmem256, Slc2a4, Cldn7, Slc16a11, Med11, 4930544D05Rik, Spag7, Camta2, Gm12320, Rabep1, Dhx33, ENSMUSG00000111450, Pimreg, ENSMUSG00000086951, Spns3, Ncbp3, Mnt,
Tsr1, Sgsm2, Slc43a2, Abr, ENSMUSG00000024205, Slc6a4, Coro6, Pipox, Pigs, Unc119, Poldip2, Vma12, Nlk, Lyrm9, ENSMUSG00000084969, ENSMUSG00000083395, Tmem98, Cct6b, Zfp830, Slfn5, Slfn2, ENSMUSG00000083161, Slfnlnc, Lhx1, Lhx1os,
Appbp2, Appbp2os, Rnft1, Vmp1, Ptrh2, Dhx40, Gm22387, ENSMUSG00000098943, ENSMUSG00000105025, ENSMUSG00000099291, ENSMUSG00000104856, Supt4a, ENSMUSG00000084796, Mrps23, Akap1, 4930556N13Rik, Hlf, Cox11, Stxbp4, Cacna1g, Epn3, Col1a1, Itga3, Slc35b1, Gm29477,
Zfp652, Zfp652os, 4833417C18Rik, Gip, Ube2z, Hoxb7, Sp2, Sp6, Mrpl10, Lrrc46, Epop, Pgap3, Ormdl3, Tns4, Eif1, Hap1, P3h4, Ghdc, Mlx, Ramp2, Rnd2, Dusp3, Cfap97d1, Ubtf, Itga2b,
Gpatch8, Gm11627, Fzd2, Hexim1, Gosr2, C130046K22Rik, Nsf, ENSMUSG00000106014, Marchf10, Tanc2, Tex2, Smurf2, Pitpnc1, Abca8b, Mtnap1, Vcf1, Cpsf4l, Itgb4, Qrich2, Mfsd11, Srsf2, Gm11732, Birc5, Gm11738, Cbx8,
Cbx4, Gaa, Tepsin, Ndufaf8, Reno1, Mafg, Pycr1, Myadml2, Myadml2os, Gps1, Rfng, Tex19.1, Ogfod3, Hexd, Fn3krp, Rab10os, Rab10, Kif3c, Cenpo, Ptrhd1, Rhob, Osr1, Msgn1, Cyria, Ddx1,
Nbas, Rock2, Cimip5, 1700030C10Rik, Cpsf3, ENSMUSG00000062352, Adam17, Gm49586, Eipr1, Pxdn, ENSMUSG00000092653, Tmem18, Gm32443, Gm29541, Slc26a4, Hbp1, 9130015A21Rik, Lrrc72, Etv1, Immp2l, Gm47375, Lrrn3, Dnajb9, Mir5627, Pnpla8,
Gm47096, Gm40418, G2e3, Heatr5a, ENSMUSG00000064489, ENSMUSG00000064663, Npas3, 1700104L18Rik, Psma6, Klhl28, Togaram1, Mis18bp1, Rps29, ENSMUSG00000099021, ENSMUSG00000105788, ENSMUSG00000106279, ENSMUSG00000089153, Gm48695, Actr10, Arid4a, 3110056K07Rik, Daam1, Dhrs7, Six4, Hif1a,
Wdr89, Fntb, Pals1, Vti1b, Galnt16, ENSMUSG00000097801, Cox16, Gm49654, Zfyve1, Acot4, ENSMUSG00000113475, Dnal1, Ptgr2, Abcd4, Nek9, Fos, Flvcr2, Ttll5, Erg28, Esrrb, Zdhhc22, Gstz1, Pomt2, Tmed8, Samd15,
Gm46998, ENSMUSG00000098757, Gm8378, Galc, Gm47439, Kcnk10, ENSMUSG00000113196, 4930474N09Rik, 1700064M15Rik, Kcnk13, Calm1, Gm48585, Tc2n, Fbln5, Asb2, ENSMUSG00000090185, Otub2, Ifi27, Serpina3g, Atg2b, Gskip, Degs2, Yy1, Gm34220, Wars1,
Wdr25, Mir1247, Dio3os, Gm26912, Cdc42bpb, Mark3, 2810029C07Rik, Aspg, Zbtb42, Pld4, Brf1, 9230104M06Rik, Gm25622, ENSMUSG00000094134, ENSMUSG00000076680, Rapgef5, ENSMUSG00000113546, ENSMUSG00000096107, Gm35413, Pitrm1, Pfkp, Gtpbp4, Gm48889, Edaradd, Tbce,
Inhba, Gm48624, 4930448F12Rik, Elmo1, Zscan12, Zkscan3, H2bc22, H2ac22, ENSMUSG00000106281, Zfp184, Gm11280, Prss16, H4c9, Vmn1r195, Abt1, ENSMUSG00000104750, H3c8, H2bc6, H1f4, ENSMUSG00000080741, H1f2, Gm22013, 4932702P03Rik, Mrs2, 2610307P16Rik,
Pxdc1, Gm15908, Eci2, Cdyl, Gm47732, Gm47734, Slc35b3, ENSMUSG00000096932, ENSMUSG00000085759, Gfod1, Sirt5, Rnf182, A330076C08Rik, Gm47805, Cenpp, Nol8, Spin1, Gm37872, Sfxn1, Eif4e1b, Gm16249, Lman2, Mir6944, Dok3, Gm28760,
Smad5, ENSMUSG00000098328, ENSMUSG00000098614, ENSMUSG00000098732, Gm40968, ENSMUSG00000061330, Habp4, Cdc14b, 1810034E14Rik, ENSMUSG00000113807, Zfp58, Zfp729a, ENSMUSG00000114923, Gm48556, Tent4a, Gm36529, D730050B12Rik, Irx4, Zdhhc11, ENSMUSG00000113274, Exoc3, Gm47435, ENSMUSG00000112964, Cast, ENSMUSG00000077337,
Ell2, Gm24163, Arrdc3, ENSMUSG00000089827, ENSMUSG00000114554, Gm4813, Polr3g, Mblac2, Gm8447, Gm17750, Cox7c, Gm37054, Gm18518, ENSMUSG00000114631, Cmya5, Arsb, Gm47210, Tbca, Otp, ENSMUSG00000113631, Fam169a, Enc1, Gm41030, Fcho2, Gm35215,
Gm18413, Gm18601, Ocln, Marveld2, Cenph, ENSMUSG00000114846, Cd180, Erbin, Nln, Sgtb, Trappc13, Trim23, Shld3, Shisal2b, Zswim6, Elovl7, Pde4d, Ankrd55, Mtrex, Dhx29, Mcidas, Gzma, Snx18, Paip1, Gm48265
